# Mel202

Organism: Homo sapiens
Source: Enrichr library DepMap WG CRISPR Screens Broad CellLines 2019
Set type: genes whose CRISPR knockout reduces the fitness of a cancer cell line
Resource: https://depmap.org/

Genes (326):
INO80B, CAMLG, SLC30A9, ITGAV, SLC4A5, GON4L, CRAMP1, OGFOD1, STN1, DET1, MON2, BLTP2, RPL13A, SMARCA4, DIS3L, RNF103, UPF3A, RPL26L1, ARMC5, SLC25A22, OVOL2, PFAS, MARCHF9, PRODH, CPAMD8,
OR2A1, ZC3HC1, NDUFB2, AMD1, ALG8, ALG12, IER3IP1, TRMT10C, EIF3J, RMND1, PSMD9, TM9SF2, NDUFS1, NDUFB9, BORCS5, LTB4R2, CEP55, HSPA8, SOX10, MED23, CCDC144NL, VPS16, PLGLB2, CSDE1, RANBP3,
PFDN4, TAF12, OGA, TFAP2A, C6orf15, PYURF, NCOA4, KIF20A, SEPHS1, H1-4, ANKRD17, PLEKHN1, APC, COG6, VPS26A, CENPP, KPNA6, PHKG1, NDUFAF1, MAEA, NDUFS3, COP1, ZNF335, CDRT15P3, DNAJB6,
COX19, OTX1, TPM4, ASF1B, PAX3, CYFIP1, CRIPT, NSMCE4A, TRIM49C, KLF7, PDSS2, OSBP, ELP4, KLF16, SPDYE1, TIMM17A, MDM2, ZNF133, MRPL23, POLE3, MRPL22, IPPK, DPPA5, UCN, MIB1,
C19orf25, TYMS, SMARCC1, HNRNPCL1, UCHL5, VPS39, ACTR5, NUFIP1, ACLY, CHLSN, PMM2, PDE12, ALDH18A1, PRKCE, SNAP29, SUCO, OVCA2, PPME1, TIPRL, LINC02875, LARP4, FAHD2A, DIDO1, TSC22D2, CLK2,
UQCC1, OPA1, H2BC18, PCDHA4, AP3B1, ZNF622, RPUSD3, CYP4F2, RAB7A, SGPP1, SLC39A10, CHTF18, WDR59, ARF1, PSAT1, GADD45GIP1, ZBTB12, NSD1, MED24, MZF1, ABCG1, DNAJB11, MED27, RBM4, DERL2,
C8orf33, CDS2, MAP2K7, ZZZ3, NDUFC2, DOLPP1, KIF2C, KAT7, MRPL1, TULP1, MEMO1, PDCD6IP, ARL8B, RMND5A, FPGS, FOXRED1, GNPNAT1, PABIR1, ATP5PB, QRICH1, COQ7, CTBP2, POTEI, ELOA, ATIC,
DHX29, PTAR1, USH1G, BRD8, CCNC, KRAS, MRM2, VPS45, DPF2, HCRTR1, TBL1XR1, BORCS8, PPP2R2A, H2BC10, ACD, TBP, MEN1, MRPL24, UMPS, ARID3A, NPIPB5, KRT17, USE1, NXT1, ATP5F1A,
RAC3, FECH, E2F3, CTDNEP1, LCMT1, MRM3, SP5, REXO2, CARS2, SET, KDM4A, CHST4, CYB5R4, CIT, PRAMEF5, BAZ1B, NSUN4, DGKZ, TVP23C, RPIA, TWF1, SLC3A2, CTU1, UQCC3, TBX2,
HIKESHI, USP17L5, WBP1L, SMUG1, GNAQ, HMBS, BOLA2, ZNF511, SCYL1, SCO1, INPP5A, TRIP12, TMEM127, DNAJC13, SRD5A3, SERF2, ADNP, TFB1M, ATP5MG, H2AC18, SCNM1, RRAGA, API5, POLG, SLC25A1,
MEX3A, COX11, SMAGP, DDX28, PEF1, ARMC6, H2AC14, ATP5MC1, MRPL51, GABPB1, POLR1G, PDCL, MAP1LC3B, PTTG1, NDUFA9, OBSL1, EIPR1, RFK, MRPL46, SPTSSA, RAB10, MSRB1, RFC1, RHOA, CDK4,
MRPS2, NAGLU, MRPS30, LTBP3, STAMBP, KRTAP9-4, VCPIP1, NAA30, MPHOSPH6, ITGB5, TYW1B, DNAJB1, RBX1, ECT2L, IPO5, TMEM167A, KXD1, NEUROG3, WHAMM, PNISR, RAB18, VKORC1L1, H2BC15, ARID1A, RPUSD4,
SHOC2, NDUFS8, NDUFB3, UXS1, DNMT1, PPP6R3, INTS12, KDSR, KEAP1, CASTOR3P, CTAGE9, TMCO6, GLRX3, MAPKAP1, ANKRD11, EXOC2, KRTAP9-2, C3orf38, WASHC3, MTRF1L, COX6B1, GATAD2A, HAPLN2, ATN1, PDS5A,
CCP110
